PRDM4 (PR/SET domain 4)
Homo sapiens, ChEA3 tissue library, lung

Content: genes co-expressed with the factor in samples of this tissue

Co-expressed genes (300):
ASB7, ZNF777, ELK1, PTDSS1, SMG8, FBXO10, ZFYVE1, TAF5, UBQLN1, PATL1, G3BP2, PLAA, WASHC5, EIF4H, CAPRIN1, BLTP3B, UBE2Z, CDR2, MEX3C, TATDN2, ZBTB39, ERLIN1, ZBED4, UBA1, RRN3,
YME1L1, GLUD1, SEC24C, RAB11FIP5, ATG9A, WDR82, SND1, VCP, SURF4, GMEB2, EIF3A, NKRF, GCN1, PTPN11, ATP2B1, TNIP2, TAF5L, EDC4, UHRF2, TMED7, XPOT, ZFP91, IP6K1, STIP1, PRDM10,
FLII, BRPF1, FAM168B, OSBP, NUP98, HADHA, HSPA9, CS, IARS1, MCMBP, ETF1, LRRC59, FKBP4, OCRL, MKRN2, AFG2B, EPRS1, TMED7-TICAM2, MAP2K1, TBC1D14, MINPP1, RTL6, RBM12, ADNP2, CNOT1,
STT3B, RRP1B, ANKRD52, DHX38, ACLY, LUZP1, CAMSAP1, MLEC, RNF10, FBXW11, AEN, HIRA, AP2B1, HECTD3, OXSR1, SEC61A1, TOPORS, USP19, POFUT1, GTF3C1, RP11-343C2.11, HSPA8, SLC38A1, UBFD1, BAZ1B,
NAA50, ATP5F1B, RC3H2, SLC9A6, ADO, NRBP1, RGP1, VPS18, ABHD12, TEX261, PRPF8, ELP1, POLG, SLC25A3, BLTP2, POLR2B, MOGS, FBXL14, ATG101, SEC24A, GBF1, SNX9, MGAT2, ESYT1, RAB35,
KLHL21, PPP4R2, RSAD1, HABP4, VAC14, ZDHHC5, SENP3, EIF4B, RBM10, CCT8, POLDIP2, NIPA2, LARP1, RP11-438J1.1, BEND3P3, WDCP, CRKL, GARS1, MUL1, MAPK6, KARS1, ENTR1, XPO7, UBE3C, EXT2,
CSNK1G2, ALKBH5, NONO, PHC1P1, PI4K2A, ZKSCAN2, SMIM13, TSR1, CLTC, CANX, GANAB, VDAC1, PARG, TRAF3, RABEP1, NOP14, TNKS2, SCRN1, EGLN1, URB2, TWF1, TARS1, KLHL11, AC011290.5, CIZ1,
SCYL1, NUP153, SLC39A14, YWHAQ, POLRMT, WASHC2C, KCMF1, SMCR8, ZFP69B, FXR2, ZNF513, GIT1, TSSK5P, ZNF174, GAPDHS, AL109923.1, FAM199X, KDM5C, TSLIG3A, NUP188, CERK, FAF2, SIGMAR1, NEURL4, BMS1,
CEP120, XPO6, IARS2, RANBP6, SF3B3, UBE3A, EIF2AK3, GRPEL2, NOMO1, BCAR1, USO1, PTPN9, PREP, P4HB, SLC39A6, NSMAF, RNF185, GNA13, RBM27, GEMIN5, UBE2G1, PHKA1, CDK16, COPB1, CCNJ,
KLC2, ATXN7L3, ALDH18A1, SACK1G, CCAR2, NSF, TMED2, YTHDF1, AKT1, TMX2P1, ZBTB2, CCDC93, PAF1, LDAH, RIOX1, RNF40, CKAP5, ABL1, RUSC2, STK35, GNPDA1, AC125232.1, YWHAG, SART1, TNFRSF10B,
TMEM263, IPPK, PHF23, MIER3, ACTR8, CASK, INTS14, COPG1, TMEM115, TOMM70, AGO2, GZF1, KBTBD4, ATG16L1, AP3D1, TRIM62, SZRD1, LRRC42, ADAM9, AL034550.1, TEAD1, TGFBRAP1, PPP2R5B, ZNF598, DHX16,
DHX9, KRT18P34, DHX15, IRAK1, BTBD1, WSB2, ZRANB1, CTDP1, DDX54, ZBED1, TOR1B, DGKQ, MTMR4, RCC1L, RBM15B, CDK8, HSPA4, SACS, SNTA1, KIF5B, NAA30, GNB1, RFWD3, EFL1, RNF20
